Organism: Homo sapiens
Source: Enrichr library Rummagene signatures
Set type: gene sets mined from supplementary tables of open-access papers
Resource: https://rummagene.com/

Labelled down (26):
- COX7B (cytochrome c oxidase subunit 7B)
- COX5A (cytochrome c oxidase subunit 5A)
- TPT1P8 (TPT1 pseudogene 8)
- ATP5PF (ATP synthase peripheral stalk subunit F6)
- LDHA (lactate dehydrogenase A)
- UBC (ubiquitin C)
- LACTB2 (lactamase beta 2)
- MYH14 (myosin heavy chain 14)
- BCL7B (BAF chromatin remodeling complex subunit BCL7B)
- IRS1 (insulin receptor substrate 1)
- BPGM (bisphosphoglycerate mutase)
- VPS9D1 (VPS9 domain containing 1)
- COXFA4 (cytochrome c oxidase associated subunit FA4)
- AKAP7 (A-kinase anchoring protein 7)
- NDUFC1 (NADH:ubiquinone oxidoreductase subunit C1)
- SLC25A11 (solute carrier family 25 member 11)
- ACADM (acyl-CoA dehydrogenase medium chain)
- COX6A2 (cytochrome c oxidase subunit 6A2)
- RPL30 (ribosomal protein L30)
- TNFRSF4 (TNF receptor superfamily member 4)
- PAK1 (p21 (RAC1) activated kinase 1)
- PTER (phosphotriesterase related)
- DES (desmin)
- TUBB2B (tubulin beta 2B class IIb)
- TPT1 (tumor protein, translationally-controlled 1)
- UQCRB (ubiquinol-cytochrome c reductase binding protein)

Gene set: PMC10354703-Table1.XLSX-Sheet1-common Down-Regulated Genes
Study: PMC10354703
